GLIS1 (GLIS family zinc finger 1)
Homo sapiens, ChEA3 tissue library, colon

Content: genes co-expressed with the factor in samples of this tissue

Co-expressed genes (299):
NID2, FN1, LTBP1, FBN2, MYF6, PALM2AKAP2, TRAM2, RGS4, INHBA, SERPINE1, BNC1, EHD2, PCDHGA12, PEA15, VEGFC, FAM180A, FRMD6, RP11-411B10.5, DYNLRB2, PXDN, RTN4, ESX1, PLPPR4, SNAI2, CCN2,
GUCY2EP, FAM167A, HMGN1P30, RP11-265B8.5, TPM4, GSC, AK5, AC006116.27, RAI14, INSYN2B, HIF1A, WI2-1896O14.1, COL8A1, CDH11, NRG1, GPR176, RP11-255E6.5, CTC-325H20.7, CKAP4, SEC24D, RP11-778J16.2, AC004231.7, DLC1, MAP1B, ABLIM3,
CALU, BGN, STK32B, ANXA5, SHC1, DAB2, PDE1C, ENG, F2R, ARSJ, DKK3, FGF5, ELL2, FST, LOXL2, DOK5, NCAPGP1, GJA4, TUBB6, BCAT1, TIMP2, MMP14, DLGAP4, FBN1, ITGA5,
LAMC1, EHD3, GREM1, LTBP2, SRPX2, NLRP10, ITGB1P1, TMEM184B, CYB5R3, RP11-690I21.1, RTL8C, ITGB1, CRIM1, IGFBP4, ACAN, HEG1, RIPOR1, SPARC, ADAMTS12, FOXC2, PITX3, LOX, ADAMTS2, MAP1A, CNRIP1,
LRRC32, SUSD5, GMNC, SEPTIN11, NRP1, PTX3, CALHM5, PDCD1LG2, ALDH1L2, KIRREL1, ARHGAP24, FAP, PCDH10, STEAP1B, ADGRL4, ASAP1, GORASP2, PCDHGA4, PLBD2, GDF6, DNAJB9, GPX8, DEGS1, MRAS, SGIP1,
C8orf48, ADAMTS7, LAYN, PCDHGC5, STC1, FSTL1, LPAR1, PRRX1, HAS2, A4GALT, TMEM214, LHFPL6, SPHK1, MRC2, FGF2, C1orf198, ZNF804A, SGCB, PRKD1, ARMCX2, MMP2, CCDC80, FNDC3B, SLC39A13, RTL8B,
CCDC85A, ALCAM, KRTAP1-5, CAV1, PRR16, MFAP2, NTN4, CLIC4, RUSC2, CD59, TMEM263, BACE1, FKBP1A, MAP4, MAP4K4, PAPPA, CYGB, DCBLD1, ACVR1, TFPI2, STC2, IKBIP, ELK3, SGCE, PLS3,
RP11-309L24.6, IL12A, SPOCD1, CRYAB, WNT5A, WARS1, NAV1, B3GNT9, CARD6, COL6A3, SERPINH1, PVR, ANTXR1, RP11-395C17.1, KIAA1549L, HNRNPCL4, SH3PXD2B, TSLIG3A, ITGA11, FSTL3, NTM, GLI2, PCDHGB4, GLT8D2, VGLL3,
MSN, PTGER1, CEP170, VIM, SDC2, RECK, ATOH8, FURIN, SEC31A, CTHRC1, EOGT, RRAGA, COL18A1, GJA1, CERCAM, RAB3B, CSGALNACT2, ADGRL2, RP11-157E21.3, SH3RF3, ARSI, CREB3L2, CCDC92, FILIP1L, FGF1,
EFEMP2, GLIS3, PCDHGA2, IL1R1, RSU1, ESAM, EVA1A, AP000619.5, CDKN1A, PDPN, RXFP1, COL5A2, CRIP2, DSEL, RP11-686D22.3, SYNPO, DRAM1, COL13A1, DNAJB4, CMKLR2, POSTN, TCEAL3, EDNRA, ADAMTS1, FNDC4,
MYOZ2, KRT34, NDST1, ZNF469, CDC42EP3, RAB13, MAGED1, BMERB1, BCL6B, MSANTD3, HGF, TRPA1, TNFRSF11B, CDKN2A, PRAF2, ARSB, ADAM12, CDH13, RP13-582O9.6, FBLN5, AC002310.13, ACTR1A, HSPB2, TRIM8, SYDE1,
MYADM, EDA2R, HYAL2, MCAM, SH2D5, GLRB, SLC12A4, MYO5A, PCDHGB2, BMPER, ARL2BP, PXDC1, CLMP, PCDHGC3, COPS7A, LGALS1, EXT1, RP13-977J11.5, PLD3, GPR68, TSPAN11, OLFM1, STOM, ATP6V0E1
